Set: PMC5752532-oncotarget-08-109436-s004.xlsx-CIN Vs Normal-up-Cell Cycle
Species: Homo sapiens
Database: Enrichr library Rummagene signatures
Study: PMC5752532
Set type: gene sets mined from supplementary tables of open-access papers
Resource: https://rummagene.com/

Labelled up (33):
BUB3, CCNA2, CCNB1, CCNB2, CCNE1, CDC20, CDC23, CDC25A, CDC25C, CDC6, CDC7, CDK4, CDKN2C, E2F3, HDAC1, HDAC2, MAD2L1, MCM2, MCM3, MCM5, MCM6, ORC5, PCNA, PRKDC, PTTG1,
PTTG2, PTTG3P, RAD21, RBL1, SMC1A, SMC3, STAG1, TFDP2
